# GOBP_DEVELOPMENTAL_PIGMENTATION

Organism: Mus musculus
Source: MSigDB 2026.2.Mm, GO biological process

developmental pigmentation

Members (58):
Adamts20, Adamts9, Ankrd27, Ap1g1, Ap1m1, Ap3d1, Atp6ap2, Bax, Bcl2, Bcl2l11, Bloc1s3, Bloc1s5, Bloc1s6, Cd63, Cited1, Dct, Edn3, Ednra, Ednrb, Enpp1, Gabrb3, Gli3, Gna11, Gna14, Gnaq,
Grk3, Hps1, Hps3, Hps4, Hps5, Ihh, Kit, Kitl, Lrmda, Lyst, Mef2c, Mitf, Mlph, Mreg, Myo5a, Oca2, Or51e2, Pax3, Rab27a, Rab32, Rab38, Slc24a5, Slc45a2, Sod2, Sox10,
Spns2, Tpcn2, Tyr, Tyrp1, Vhl, Vps33a, Zeb2, Zic2

Exact source: GO:0048066
